autosomal dominant nonsyndromic deafness 50
Mus musculus, Alliance of Genome Resources disease annotations

An autosomal dominant nonsyndromic deafness that is characterized postlingual onset in the second decade of life with flat progressive hearing loss and has material basis in mutation in the MIRN96 gene on chromosome 7q32.

Identifier: DOID:0110576
Synonyms: autosomal dominant deafness 50; autosomal dominant nonsyndromic hearing loss 50; DFNA50; MIR96-related condition
Parent terms: is a autosomal dominant nonsyndromic deafness
Evidence codes: IEA electronic annotation

Associated genes (1):
- Mir96 (microRNA 96): implicated via orthology, IEA based on MIR96 (Hsa)
